Organism: Heterocephalus glaber
Source: singleCellBase
Tissue: Spleen

Markers, PMID 31751331 (3):
- Camp (cathelicidin antimicrobial peptide)
- Lrf
- LOC101712581 (C-X-C chemokine receptor type 2)

Cell type: Ltf-high neutrophuls, Spleen
Papers: Single-cell transcriptomics of the naked mole-rat reveals unexpected features of mammalian immunity
